malonyl-CoA catabolic process
Caenorhabditis elegans, Gene Ontology annotations

The chemical reactions and pathways resulting in the breakdown of malonyl-CoA, the S-malonyl derivative of coenzyme A.

Identifier: GO:2001294
Synonyms: malonyl-CoA breakdown; malonyl-CoA catabolism; malonyl-CoA degradation
Parent terms: is a sulfur compound catabolic process; is a purine-containing compound catabolic process; is a nucleoside phosphate catabolic process; is a malonyl-CoA metabolic process
Aspect: biological process
Evidence codes: IBA biological aspect of ancestor

Genes annotated directly (1):
- mlcd-1 (Malonyl-CoA decarboxylase, mitochondrial): involved in, IBA
